Organism: Homo sapiens
Source: TFLink, small- and large-scale evidence

Targets (36):
MT-ND5, CCDC127, NCOA7, DEAF1, MT-ND3, WBP2, EEF1A1, PLD6, SPTAN1, DDX39B, TMEM80, MT-ND4L, PRPSAP1, H3-3A, MT-CYB, RPS15A, IFRD1, TSACC, NDUFV3, MT-ND4, SDHA, CRY2, CCT3, PARP2, PPP1R15A,
RACK1, RPL7A, TUBB4B, WDR4, VPS37B, ILF2, GADD45B, MED22, PHF14, MT-ND6, RPL3

Transcription factor: HJURP (Holliday junction recognition protein)
